# regulation of establishment of protein localization

Organism: Macaca mulatta
Source: Gene Ontology annotations
Aspect: biological process
Evidence codes: IEA electronic annotation

Any process that modulates the frequency, rate or extent of the directed movement of a protein to a specific location.

Genes annotated directly (2):
- CTSD (cathepsin D): involved in, IEA
- SNAP25 (synaptosome associated protein 25): involved in, IEA

Further genes annotated to more specific terms (277):
MDFIC, CEP295, EMD, RAC1, INS, SPIDR, CPLX1, RXRA, SYT7, GNAO1, SLC16A1, DNAJA1, HADH, ATP2C1, BAG3, RFX3, ICE1, CDK16, CACNA2D1, PDX1, RAB11FIP5, TCAF2, PTPN1, GRIPAP1, SP100,
FYN, TCAF1, DNAJC1, NOS2, TARDBP, LEP, PLK3, F2RL1, WRAP53, P3H1, ECT2, C2CD5, AKT2, PRKCD, RPH3AL, SSTR5, RAB11FIP3, MLXIPL, CEP290, SERGEF, GIP, PRNP, GHRL, VAMP4, YOD1,
SRI, OR51E2, ERLEC1, OAZ2, IL1A, UHMK1, DPH3, TM7SF3, HYAL2, BLK, HCLS1, SIRT6, PCNT, GAPVD1, IL1B, ERBB2, DRD3, ABCC8, RHBDF1, CHP2, MIEF1, LYPLA1, RAB23, SLC2A2, BCAP31,
APOD, KRT20, A0A5F8AN00, TREM2, ACD, UBAC2, TMEM181, MYO18A, TPR, PICK1, TFAP2B, RACK1, GCG, POFUT4, CLN3, TLR2, UBR5, CD36, TGFB2, FGB, YWHAB, CEMIP, APOE, CCN3, NR1H3,
IL6, ISL1, CEP135, LRRC8A, G6PC2, RHBDF2, MIEF2, ZC3H12A, RAB11FIP1, DMAP1, SH3TC2, TRPM5, PTPN22, REST, VPS28, SNX12, KIF20B, TLR4, PIK3R2, CHGA, FFAR1, GOLPH3, GOLPH3L, EDEM1, OS9,
ARF6, SVIP, MCU, RAPGEF4, DNM1L, MLLT6, GDI1, C1QTNF3, CEP131, TNF, BARD1, DRD4, CD200, NDEL1, RANGAP1, CIB1, PPP3CB, GNAZ, ZPR1, RIPOR1, PDE1C, OPRM1, NR1D1, MAVS, CAPN10,
SCFD1, CPAP, GAS6, HRAS, TMEM97, CD2AP, BRSK2, ACSL3, FGG, RBM22, DERL2, SLC8B1, CAMK1, INPP5K, KLF7, ABCA12, CHP1, HNF4A, STXBP4, SLC9B2, GCK, NEUROD1, GSK3B, AKAP5, PARK7,
NR1H4, FERMT1, USP7, PLA2G6, EP300, ADRA2A, IRS1, NLGN2, TCF7L2, C2CD2L, IER3IP1, A0A5F7ZAL9, WLS, PRP4K, CD33, PPIA, FAM76B, CCL5, F2R, MFF, FRMD4A, PGRMC1, RAPGEF3, B3GAT3, ABCG1,
JUP, TGFB1, DERL3, SOX4, ADTRP, AKT1, PRKD1, RFX6, RSAD2, SRRM3, TSPAN6, ALDOA, UFM1, NFKBIA, PDCD10, HMGCR, IGF1, SNX3, NNAT, LYPLAL1, PRR5L, PTPN14, CLOCK, SFN, ATP13A2,
SIRT7, IRS2, ANG, UBE2J1, TSG101, LOC694289, PTPN23, CDH1, PIK3R1, FAM3D, TRIM28, TGFB3, ARHGAP44, MYH10, ANKRD1, CEP120, FRAT1, CSK, PKDCC, YWHAE, TERF1, IPO5, PCM1, HDAC3, CNST,
AACS, DMTN, SIRT4, OAZ3, ADAM9, KCNB1, ALOX5, LCP1, RBP4, EDEM2, ADCY5, OAZ1, ITGB1BP1, IFNG, ADCY8, EXPH5, drb1, XPO4, GPER1, TMED10, FLNA, ZFAND1, GLUD1, UBE2G2, DRD2,
LOC114676216, APBB3

Identifier: GO:0070201
Synonyms: regulation of establishment of protein localisation
Parent terms: is a regulation of protein localization
Regulates: regulates establishment of protein localization
Child terms with annotated genes: regulation of protein transport (251); regulation of establishment of protein localization to chromosome (5); regulation of protein targeting (18); negative regulation of establishment of protein localization (68); positive regulation of establishment of protein localization (164)
